Disease: autosomal recessive intellectual developmental disorder 70
Species: Mus musculus
Database: Alliance of Genome Resources disease annotations
Description: An autosomal recessive intellectual developmental disorder that is characterized primarily by impaired intellectual developmen and that has material basis in homozygous mutation in the RSRC1 gene on chromosome 3q25.
Identifier: DOID:0081231
Synonyms: Mental Retardation, Autosomal Recessive 70; MRT70; RSRC1-related disorder
Parent terms: is a autosomal recessive intellectual developmental disorder
Evidence codes: IEA electronic annotation

Associated genes (1):
- Rsrc1 (arginine/serine-rich coiled-coil 1): implicated via orthology, IEA based on RSRC1 (Hsa)
